Organism: Homo sapiens
Source: miEAA, miRBase Seed family mature

microRNAs (1):
hsa-miR-492

microRNA set: GGACCUG
